Organism: Homo sapiens
Source: Enrichr library BioPlex 2017
Set type: proteins that physically interact with the named protein or belong to its complex
Resource: http://bioplex.hms.harvard.edu/

Genes (18):
A4GALT APLNR C5AR2 CD79B DEFA1 DYNLT2B FAM174A GLMP MAS1 OPRM1 PRG3 SFTA2 SLC2A12 SLC60A1 SV2C TMPRSS11B TOR1AIP2 TRIM16L

Set: FAM108B1
